# SMAD protein complex

Organism: Canis lupus familiaris
Source: Gene Ontology annotations
Aspect: cellular component
Evidence codes: IEA electronic annotation

A protein complex that consists of only SMAD proteins; may be homomeric or heteromeric. Heteromeric complexes act as transcription factors while homomeric complexes exist but are transcriptionally inactive. Hetero- versus homotrimerization is largely enthalpy driven.

Genes annotated directly (1):
- SMAD4 (SMAD family member 4): part of, IEA

Further genes annotated to more specific terms (7):
SMAD1, SMAD2, SMAD3, SMAD5, SMAD6, SMAD7, SMAD9

Identifier: GO:0071141
Synonyms: SMAD complex
Parent terms: is a protein-containing complex
Child terms with annotated genes: heteromeric SMAD protein complex (8)
